# C-C chemokine receptor activity

Organism: Xenopus tropicalis
Source: Gene Ontology annotations
Aspect: molecular function
Evidence codes: IBA biological aspect of ancestor; IEA electronic annotation

Combining with a C-C chemokine and transmitting the signal from one side of the membrane to the other to initiate a change in cell activity. C-C chemokines do not have an amino acid between the first two cysteines of the characteristic four-cysteine motif.

Genes annotated directly (3):
- ccr10 (C-C chemokine receptor type 10): enables, IEA; IBA
- ccr2 (chemokine (C-C motif) receptor 2): enables, IEA; IBA
- ccr7 (C-C motif chemokine receptor 7): enables, IEA

Genes annotated directly: enables, IBA (18):
ackr4, agtr1, agtr2, aplnr, bdkrb2, ccr3, ccr6, ccr8, ccr9, cxcr2, cxcr3, cxcr4, cxcr5, gpr25, gpr75, LOC100491716, LOC101733812, rxfp4

Identifier: GO:0016493
Parent terms: is a chemokine receptor activity
Child terms with annotated genes: C-C motif chemokine 19 receptor activity (1)
